# PMC9538974-JCB 202111137 TableS3.xlsx-AD16 EX527 Down Genes GO BP-Unnamed 53

Organism: Homo sapiens
Source: Enrichr library Rummagene signatures
Set type: gene sets mined from supplementary tables of open-access papers
Resource: https://rummagene.com/

Labelled down (19):
- IP6K2 (inositol hexakisphosphate kinase 2)
- GJA1 (gap junction protein alpha 1)
- HSP90B2P (heat shock protein 90 beta family member 2, pseudogene)
- PTN (pleiotrophin)
- ETFA (electron transfer flavoprotein subunit alpha)
- ID4 (inhibitor of DNA binding 4)
- HSP90B1 (heat shock protein 90 beta family member 1)
- IGFBP5 (insulin like growth factor binding protein 5)
- ADAMTS2 (ADAM metallopeptidase with thrombospondin type 1 motif 2)
- PPARGC1B (PPARG coactivator 1 beta)
- DKK1 (dickkopf Wnt signaling pathway inhibitor 1)
- HMGCS1 (3-hydroxy-3-methylglutaryl-CoA synthase 1)
- BTG1 (BTG anti-proliferation factor 1)
- LEPR (leptin receptor)
- CXCL12 (C-X-C motif chemokine ligand 12)
- PSMD5 (proteasome 26S subunit, non-ATPase 5)
- COL5A2 (collagen type V alpha 2 chain)
- SERPINF1 (serpin family F member 1)
- HMOX1 (heme oxygenase 1)

Study: PMC9538974
